positive regulation of mitotic sister chromatid biorientation
Candidozyma auris, Gene Ontology annotations

Any process that activates or increases the frequency, rate or extent of mitotic sister chromatid biorientation, the mitotic cell cycle process in which sister chromatids establish stable, end-on attachments to the plus ends of microtubules emanating from opposite spindle poles, oriented such that separation can proceed.

Identifier: GO:0140429
Parent terms: is a response to mitotic cell cycle spindle assembly checkpoint signaling; is a repair of mitotic kinetochore microtubule attachment defect; is a positive regulation of attachment of mitotic spindle microtubules to kinetochore
Regulates: positively regulates mitotic sister chromatid biorientation
Aspect: biological process
Evidence codes: IEA electronic annotation

Genes annotated directly: acts upstream of or within, IEA (5):
- B9J08_001348
- B9J08_001868
- B9J08_002497
- B9J08_003424
- B9J08_003856
